Organism: Mus musculus
Source: miEAA, GO Annotations indirect mature

microRNAs (2):
- mmu-miR-24-3p
- mmu-miR-324-3p

microRNA set: response to vitamin A (GO:0033189)
